# Inclusion conjunctivitis

Organism: Homo sapiens
Source: Enrichr library Rare Diseases AutoRIF Gene Lists
Set type: genes associated with a disease
Resource: https://amp.pharm.mssm.edu/geneshot/

Genes (46):
ABO, AFP, ALK, AMT, APC, ARC, BAX, BID, CASP3, CCL2, CCL5, CD4, CFP, CHP1, CIC, CPE, CTNS, FRY, G6PD, GALE, HLA-B, HMGB1, ITCH, ITPA, KIT,
KL, KY, LIF, LUM, MAL, MARS1, MIF, MIP, NNT, PDF, PIP, PREX2, RAN, SACS, SKIC3, SRF, SSB, TAT, TLR2, TMBIM6, TNF
